Organism: Homo sapiens
Source: Harmonizome dataset GAD Gene-Disease Associations
Set type: disease
Association: gene-disease associations curated from genetic association studies
Measurement: genetic association by data aggregation from genome-wide association and other genetic association studies

Genes (303):
BTNL2, CCL20, SEMA5A, APIP, ROBO2, CPM, MOV10, CDADC1, HECW1, P4HA2, PHACTR3, CIPC, PHF11, BTD, GLIPR2, CYP17A1, PRLHR, SHANK2, CDC7, ST6GALNAC3, VDR, ACBD6, CUBN, STK39, SFTPD,
ACE, PPP4R3B, AGT, DNAH8, CDH13, PRKD1, ASPG, MTHFR, NAB1, BNC2, XKR4, JAM2, TAF1, FES, FMNL2, EDN1, IL21R, LOC100128105, MECOM, PCDHA6, ZBTB16, CYP2C9, CNKSR3, ZNF652, SERPINA1,
BDKRB2, PCDHA9, WWC2, SAMSN1, TMEM117, MCF2, RAP1A, GABRG1, SYT14, ADRA2A, SRGAP1, AOAH, DCHS2, FPR3, FGF5, BPIFA3, FLVCR1, ZNF76, HDAC9, NRXN1, INPP5F, RBMS3, GPR176, H1-6, CYP1A2,
RNF144B, RAB6B, ZNF618, UNC79, TMOD2, CCSER1, SUMF1, DNAJC11, DCN, GSTP1, ADD1, FRMPD4, ITGB6, SELE, DPP10, SCG5, PCDHA3, CYYR1, SGCD, AUTS2, PNPT1, PROM1, CACNB2, KCNJ1, C9orf85,
SATB2, OR51E1, SLC25A24, FHIT, SLC35F1, FAM107B, KAZN, SORCS1, NR3C1, FRMPD1, LUZP2, RNF24, PTCD1, CASZ1, WWOX, EEF1A1, EYA4, CAPZA1, IL12RB2, FRMD4A, NALF1, LZTR1, TBC1D4, TGFBR2, CSMD1,
CAMK4, MEF2C, PCDHAC1, SCNN1B, CACNA2D1, CSK, SLC39A11, PRLR, NOS3, RPTOR, C8orf34, SEPTIN10, LRIT3, PLCD3, ARHGAP42, ABHD17B, TNR, ENOX1, NFATC1, AVPI1, ALOX5, FCHO1, MCMBP, ARSB, RYR2,
SH2B3, PCDHA7, PCDHA5, MACROD2, CDH26, DNAH5, PCDHA2, VPS37A, PCDHA12, HSD17B4, MBL2, ACBD4, EDEM1, DOCK4, LRP1B, GLRX, FAM13A, ITGAV, ALDH1L1, CYP2C18, GPC6, MYH4, SLC24A3, TMOD3, ARHGAP22,
BBS9, HIF1A, CABCOCO1, STXBP6, ULK4, EYA1, ZNF286B, PPP2R5E, PREX1, ANK2, PLCE1, SLC14A2, RASGRP3, EXOC4, FUT9, MAP4, NOVA1, PCDHA10, IL4R, HFE, PCDHA11, RFX8, CRHR1, TGFB1, NT5C2,
RNF157, DTNBP1, IL6, MMP12, UBE2E2, CREB5, AZU1, LYRM4, FREM1, SORBS3, ZSCAN32, ELANE, BUD31, MYO1E, ZNF19, OPCML, CPB2, DAW1, JAZF1, TNFSF8, ATP2B1, MED12L, STAC, TEKTL1, SYNE1,
GPATCH2L, CNTNAP5, CCN3, NCKAP5, PRKAG2, TNFAIP8, NRG3, PRKG1, DEFB1, PCDHA1, GOSR2, PLXNA4, NAV1, SNX29, ARHGAP10, CSGALNACT1, SH3BP4, ZNF385D, PDE4B, PCDHA8, TNFRSF11B, CPVL, CIBAR1, MTUS2, FURIN,
CFAP299, RSL24D1, SLC9A9, ST3GAL1, GUCY1A1, SRPX2, DMGDH, PALD1, TLR4, HS2ST1, SLC4A1, ESR2, CTNNA1, GPHN, NAA60, FAH, WNT7A, CHRNB3, CNTN4, PCDHA13, CYP11B2, CTNNA2, DLG5, JAKMIP1, ITPR2,
AFF2, BAG6, PXDNL, DENND4A, DAB1, ANKRD2, SLC39A8, GALNTL6, NPPA, MMP1, GAREM1, SLC6A3, SERPINA3, GDF2, APOL4, SCN1A, RBM20, ATXN2, PCDHA4, HSD3B1, EGFLAM, ZNF639, MDGA2, PLEKHA7, HECTD4,
SCNN1A, LRGUK, SLC26A6

Gene set: blood pressure
PRESSURE of the BLOOD on the ARTERIES and other BLOOD VESSELS. (Experimental Factor Ontology, EFO_0004325)
